SW1116 LARGE INTESTINE
Homo sapiens, Enrichr library Cancer Cell Line Encyclopedia

Set type: genes highly expressed in a cancer cell line relative to other lines
Resource: https://portals.broadinstitute.org/ccle/home

Genes (185):
ABCC6, ABHD12B, ABO, ADGRG7, AFDN-DT, ANKRD31, ANKRD40CL, ANO9, APOBEC1, ARHGEF37, ASIC4, ATP10B, ATP6V1C2, BCL2L15, BTNL3, C3orf85, C6orf15, CACNG5, CARNS1, CASP5, CCDC13, CCL24, CCN6, CDH17, CDHR2,
CDX1, CDX2, CEL, CELA1, CIMIP2B, CIMIP6, CLCN2, CLRN3, CXCL14, CYP3A5, DDX31, DIO3, DIO3OS, DMRTA1, DNAJB8-AS1, DPEP1, DPH7, EDAR, EFCC1, EFNA2, ENTPD2, EPS8L3, EXOC3L4, FER1L6-AS1, GCNT3,
GPA33, GPR15LG, GPR35, GRIN1, GRIN2B, GSC2, GUCA2A, GUCY2C, HEPH, HNF1A, HNF4A, HOTTIP, HOXB1, HOXB8, IGF2-AS, IL22RA1, IQCF5, ISM2, ISX, ITPK1-AS1, KCNH4, KCNQ1OT1, KLHL31, KLK6, KLK7,
KRT20, KRT23, KRT40, KRT74, KRT76, KRTAP2-4, KRTAP3-1, LGALS4, LINC00593, LINC01558, LOC100128496, LOC100129722, LOC100131283, LOC100132234, LOC100216546, LOC100286922, LOC100288152, LOC100289019, LOC100289230, LOC100505583, LOC100505635, LOC100505782, LOC100505964, LOC100506075, LOC100506206,
LOC100506373, LOC100506526, LOC100506557, LOC100506599, LOC100507024, LOC100507164, LOC100507384, LOC100507410, LOC100507461, LOC150577, LOC1720, LOC338579, LOC441009, LOC441179, LOC644656, LOC645355, LRRC66, LY6G6D, LY6G6E, MAGEB3, MAMDC4, MGC16075, MIGA2, MMP7, MOGAT3,
MROH2B, MSLN, MUC13, MUC17, MYO15B, MYO1A, MYOM3, NHERF4, NMUR2, NOXA1, NT5DC4, OR12D2, OR12D3, OR5J2, OR7A10, PDCD1, PER3P1, PHGR1, PIWIL1, PLA2R1, PLEKHG6, PLEKHN1, POFUT1, POU5F1P3, PPP1R14D,
PRAP1, PROSER3, RALGPS1, RELL2, RFPL3, RNF43, SAMD3, SFTA2, SHROOM4, SIGLEC1, SLC22A24, SLC2A8, SLC5A1, SLC6A20, SLC7A9, SNAPC4, SPAM1, SPATA13, SPATA3, SSUH2, STYXL2, SYNDIG1L, TIPARP-AS1, TM4SF20, TRAV21,
TRAV40, TRIM31, USH1C, VIL1, WNT11, XK, YWHAEP7, ZMYM5, ZNF414, ZNF503-AS1
